autosomal dominant intellectual developmental disorder 47
Rattus norvegicus, Rat Genome Database disease ontology annotations

An autosomal dominant intellectual developmental disorder that has material basis in heterozygous mutation in the STAG1 gene on chromosome 3q22.

Identifier: DOID:0080238
Synonyms: autosomal dominant mental retardation 47; INTELLECTUAL DISABILITY, AUTOSOMAL DOMINANT 47; MRD47; STAG1-RELATED CONDITION
Parent terms: is a autosomal dominant intellectual developmental disorder
Evidence codes: ISO sequence orthology

Genes annotated directly (1):
- Stag1 (STAG1 cohesin complex component): ISO from OMIM; ISO from ClinVar PMID:25741868
